GO term: snRNA transcription
Species: Gallus gallus
Database: Gene Ontology annotations
Description: The synthesis of small nuclear RNA (snRNA) from a DNA template.
Identifier: GO:0009301
Parent terms: is a DNA-templated transcription; is a snRNA metabolic process
Child terms with annotated genes: snRNA transcription by RNA polymerase II (7); snRNA transcription by RNA polymerase III (5)
Aspect: biological process
Evidence codes: IBA biological aspect of ancestor; IEA electronic annotation

Genes annotated directly (2):
- RPAP2 (RNA polymerase II associated protein 2): involved in, IBA; IEA
- USPL1 (ubiquitin specific peptidase like 1): involved in, IEA

Further genes annotated to more specific terms (8):
- ELL (elongation factor for RNA polymerase II)
- ELL2 (elongation factor for RNA polymerase II 2)
- ICE2 (interactor of little elongation complex ELL subunit 2)
- OCLN (occludin)
- POLR3B (RNA polymerase III subunit B)
- SNAPC1 (small nuclear RNA activating complex polypeptide 1)
- SNAPC3 (small nuclear RNA activating complex polypeptide 3)
- SNAPC4 (small nuclear RNA activating complex polypeptide 4)
